Organism: Homo sapiens
Source: Harmonizome dataset COMPARTMENTS Text-mining Protein Localization Evidence Scores (part 1 of 2)
Set type: cellular component
Association: protein-cellular component associations from automated text-mining of biomedical literature
Measurement: association by text-mining

Genes (5794):
DNAH8, INS, CASP3, DECR1, BAX, SOD2, CAT, ALB, ACP3, AKT1, TP53, CALM1, CALM2, CALM3, MGAM, CASP9, CTSD, MPO, GUSB, ESR1, MTOR, GOT2, TF, HSPA4, PRTN3,
GSTA1, PPARA, GPX1, GSTA4, GSTA2, FTH1, FTL, GSTA3, CASP8, GPX4, BCL2L1, ALPP, GPX5, ALPL, ALPG, CTSB, SRC, TNF, CD4, ANXA5, RYR1, MDH1, TXN, PLN, CTSS,
MDH2, GOT1, JUN, PPARG, CSN1S1, PGR, EGFR, GLB1, PLA2G1B, TFRC, GCG, POMC, PARP1, CALR, HLA-B, NR3C1, GAPDH, BECN1, HSP90AA1, CS, EIF2S1, DDIT3, XBP1, AIFM1, LYZ,
EIF2AK3, ATP4A, ATP12A, HK1, G6PD, LAMP1, CANX, SYP, TSC2, NFKBIA, IGF1, AR, GSR, IL1B, PTH, MB, ERBB2, ERN1, HSPD1, ANK1, IDH2, DIABLO, RNASEH2A, CDH1, PYGM,
CHGA, PYGB, PYGL, GBA1, CCND1, CD79A, PTPN11, ACO2, TTN, ATP11A, PKM, EIF4E, ATF6, DNTT, HBA2, BCL2, TNNT2, NSF, PTGS2, KNG1, HRAS, INSR, HBA1, APAF1, FN1,
CASQ2, NT5E, CARD17P, CD34, TYR, CASQ1, CTSL, STAT3, ATP2A2, HSP90B1, XPO1, PKLR, LTF, P4HB, HPGDS, PRL, RIGI, ATF4, CYP2B6, UCP2, ATG5, NGF, RYR2, SST, MAPK8,
TNFSF10, ENO2, M6PR, CA2, XIAP, TGFB1, CDKN2A, NOS3, UCP1, EEF2, CFTR, IL6, RPS6KB1, EIF4G1, JAK2, RHO, TFAM, FASLG, OGDH, PTEN, IL2, RPS6, LAP3, ELANE, LAMP2,
EPO, FOS, HSPA8, ACTG1, NPPA, PFKM, STIM1, TPM1, MAPT, CALCA, EEA1, BIRC5, GJA1, TSPO, FBP1, GAA, TNNI3, EEF1A1, RAC1, NDUFAB1, CD68, PRKN, ADCY2, REN, EIF4EBP1,
RAC3, GSTM2, EPB41, PRF1, PLEK, GLUL, UCP3, CYB5A, TG, ACE, LCK, MATK, ELAVL1, VWF, CRP, CAV1, ACTB, DNM2, CAST, IRS1, LDLR, MAP2, BCL2L11, CDC42, LEP,
HBB, GRB2, CASR, NPR1, DMD, GAST, ATG7, FASN, PTPN12, NCAM1, ICAM1, TLR4, PC, VCL, CYP2E1, MAP4, ACHE, HSPA5, CSF2, G6PC1, HPR, SLC8A1, GUCY2C, PLIN1, REL,
TLR9, PRNP, STAR, PTPRD, KRAS, PCNA, TAC1, HMOX1, SIRT1, NPS, CD63, TNFRSF1A, CD19, GNRH1, TH, PTPN3, NPC1, AFP, PRDX5, HP, SCN2A, SYK, HTT, ITPR1, FGF2,
SQSTM1, PLA2G4A, SYN1, ARSA, NQO1, PCK2, PLIN2, APOE, ORAI1, ARF1, IGF2R, FURIN, CD44, CCK, FDX1, GGT1, PCK1, VEGFA, DNM1L, ZHX2, SYT1, PTPA, PPARD, GLA, TRH,
GSK3B, PPIF, HEXA, CTSG, KAT5, CDKN1A, STAT1, AOX1, CREB1, DHFR, POLG, EPOR, AGXT, AVP, ITPR3, GZMB, F8, CCNB1, MDM2, ACR, MFN2, HIF1A, EDN1, CRAT, FADD,
OGT, MUC1, F2, STX1A, CBL, POR, RAB3A, MAP1LC3B, ERVW-1, SMPD1, APP, DCTN1, MYD88, IFNA1, MBP, SPTB, CD38, ENDOG, NOTCH1, GOLPH3, HBD, PABPC1, HSD3B1, SEPTIN5, ODC1,
FXN, RAC2, CTNNB1, TLR3, SELP, CD40, EZR, CYP1A1, SLC18A2, MMP9, HLA-A, GFAP, HMGB1, CDK2, IRF3, AKR1B1, CDK1, MAOB, CA3, GLS2, FYN, APOB, GRP, SLC2A1, SULT1A1,
ARF6, SHMT1, B2M, HMGCR, ARSH, MAOA, ATP2A1, GCK, GLS, ITGAM, AHR, IDUA, CD36, SCARB1, OTC, RAB1A, RELA, CA4, PSEN1, IKBKB, DLD, FGF1, RAB27A, IL3, ALDH2,
CD7, TJP1, CD5, LIPE, CTSA, ACOX1, SCARB2, CACNA1S, CPEB1, FKBP1A, ABCB1, CASP7, MAPK14, IGHV3-30, TAT, CTSC, DNAJB1, LGALS3, VDAC1, GPI, NDUFA1, EIF4B, TUBA1A, SLC4A1, RAB1B,
GSS, VCP, CXCL8, SIRT3, NFAT5, CDSN, KRT7, PIK3C3, AXIN1, CRYZ, BDNF, CP, TLR2, NOD2, UGT1A9, KLK3, ULK1, MAPK3, CD33, SCP2, ARF3, CASP2, PPIG, VAPA, SAR1A,
TLR7, ACLY, TSG101, UGT1A10, UGT1A4, UGT1A7, UGT1A1, PPA1, SNAP23, UGT1A5, UGT1A8, IL1A, KCNMA1, DDX19B, DPP4, RPS16, TRAF6, ANXA2, RNASE1, ATP5PO, ITGA2B, MMP2, TSC1, NPM1, EPS15,
CCL2, LYN, SREBF1, QDPR, IL2RA, CDK4, LPL, YME1L1, CA6, LMAN1, RAP2B, SLC25A17, PTGS1, PAPSS1, ADA, NPY, TAPBP, BCR, TGOLN2, ITGB3, CHGB, CDH2, VAMP2, SCG2, KEAP1,
DAO, LDHA, PLCG1, ARRB1, ATG12, SELENOS, MT-ATP8, HK2, CDKN1B, DLL1, HLA-C, MAVS, BNIP3, TRAF3, HBG2, HEXB, B3GAT1, DBH, PNPLA2, SRP54, CA1, PLA2G2A, CA9, VIP, HTRA2,
NPC2, GSN, IDH1, CBS, MSN, PTGES, PTPN1, CMA1, HBE1, F3, VPS4A, CRYAB, NLRP3, LRP2, CD22, SEC61A1, C5AR1, ADRB2, CD86, HNF4A, PPT1, PHB1, BCHE, CALB1, FKBP4,
EPHX1, RHEB, SERPINB1, MRC1, SDF4, SULT1A4, AGA, FOXO1, ALK, ANXA1, TIA1, PIK3C2A, CA7, UGT1A3, PLG, ARRB2, HSD17B6, EIF2AK4, TPI1, NEB, MLANA, CA14, FOXM1, ME1, BIRC2,
TRDN, RPS19, MYO5A, CLEC2B, GSTP1, ACO1, STING1, ACP2, SHMT2, FECH, CTSH, CTSK, RPL11, CAPN2, ATP6V0A1, GHR, CA12, TARDBP, MYC, MSH6, GNPAT, BACE1, MYLK, NUCLEOLIN, TOMM20,
CLEC3A, PVALB, ITGA2, ENGASE, NME2, ATP7A, ATIC, NRAS, CKM, COX4I1, CA5B, CLEC10A, MET, HGS, ESR2, VCAM1, CYGB, MFN1, IGF2, PLIN3, NOD1, SCD, PSAP, CA8, CTRL,
NFE2L2, KDELR1, RDX, GJB2, TYMP, PPARGC1A, CA5A, CLN3, AMPH, HPRT1, IMMT, IDS, TKT, STXBP1, NR3C2, YBX1, PI3, SHBG, CA13, MARCKS, PXN, NTS, AQP2, POLI, IGF1R,
PGK1, PMEL, PF4, ANXA7, PPBP, CHAT, GLDC, SNORA29, BIRC3, GYPC, SULT1E1, MYH6, EEF1A1P6, EIF5, SERPINA4, JAK1, F2R, RPS3, VIM, NAT1, AP2M1, HDAC9, BPI, MARCHF7, CST3,
CTNND1, PPY, MBTPS1, SERPINA6, THPO, HDAC6, SULT2A1, PLAU, VAMP3, CYP1A2, ATP2C1, CYBA, ACAA1, FES, HLA-DMA, MCOLN1, HAMP, ANPEP, HAO2, PTHLH, PGRMC1, NEDD4, LPO, GSTM1, RET,
HYOU1, ACAT1, LOX, HAO1, RNH1, NFKBIB, RPS14, DICER1, AP1M2, SYVN1, CASP4, STK11, HSD17B4, SORD, OCLN, ERBB3, GNE, CSF3R, PKD1, MGAT5, BTK, ACSS2, JUP, PTS, HVCN1,
IL4, FUS, RACK1, FUT4, SERPINA1, CSNK2A1, NAPA, TYRP1, ATM, MYOD1, GNA11, DNM1, PLA2G6, AMACR, EPHX2, CAMK2G, TAP1, TYRO3, PPP1R15A, GFER, TTR, OPA1, SLC17A7, FABP4, RAB5A,
IDE, TWNK, GNA15, MGAT4C, TRPC1, RALA, ABCD1, HEXD, RPL5, NOX4, TOMM40, ME2, NAGLU, PTGES3, CPE, TYMS, CALB2, ARHGDIA, SERPINB6, NGFR, LDHB, SRI, TOP1, KCNJ11, ABCC8,
LRRK2, HSPA9, PDGFB, ATP2A3, ALDH3A2, DBI, ABCA1, SMAD2, TK1, ZP3, RPL32, KRT20, STX4, TST, NDUFA5, FABP3, HSF1, AIM2, PEX14, PPIA, FLNA, ALOX5, S100A9, TPP1, PNPT1,
GP2, CRH, HSD17B1P1, PCLAF, DGUOK, DCK, NGDN, IRS2, RBP1, MUC5B, SLC35A2, SLC11A2, RGN, THY1, MUC2, TXN2, CLPP, MYBPC3, PNP, RPS6KA1, RAB8A, HNRNPC, SNAP91, RB1, AKR1A1,
AGO2, GAD2, CD80, CDC25C, GHRH, COMT, ATG16L1, RAB11A, CYTH1, CPB1, CSN3, PLAT, FCGRT, RPS2, PRDX6, OAT, UBE2H, TXNRD1, CASP6, COASY, ITGB2, PTBP1, DNAH9, RYR3, OGG1,
ENO1, KYAT1, PRLR, UCN, FLT1, NOS2, TRPC3, TPM3, SV2A, LDB3, SIRT2, VDR, EIF2B5, ALLC, P2RY2, ACKR1, FDXR, PFN1, GYPE, TRAC, TNFRSF1B, EMP2, CXCL12, ALAS1, CSTB,
TRPV1, FGFR1, MPL, MAP3K5, PFN2, PREP, TNS1, ALDH1A1, WT1, ARSB, SELE, LGALS1, ACTA1, PRDX3, TIMM23, CYP3A4, MYOG, LGALS4, EIF2S2, WNT3A, KCNJ2, IL10, APC, GLRX, DYNC1H1,
SPP1, GZMA, NME4, ILK, CSK, CEACAM1, DNAJC5, GGT2P, KRT8, BAG1, PLA2G10, CD79B, NRF1, GALC, LDHC, IAPP, PAM, AK1, PTPRC, NEDD4L, ERBB4, NDUFB11, ADK, PGF, SPTA1,
PTGDS, CD46, ADSS2, STX6, MTTP, MAN1B1, ITGB4, CHKA, CHCHD4, CAV3, SMAD4, RPS12, RIPK1, HNRNPDL, CKMT1B, NLRC4, HADH, ME3, AMFR, SGSH, NPTX2, ALAD, SDHB, MAPK1, ATF3,
CNR1, NGB, DHODH, ITGB7, PLK4, DCT, CHRNA4, CAMK2B, TSKU, CTTN, PRODH, GJB1, RPL13A, PTGES2, YKT6, SLC18A3, CDIPT, NNT, PINK1, NME3, XDH, ITGB8, SULT1A3, CD40LG, SREBF2,
CSH2, UQCRFS1, SRP19, CPT1A, FGFR2, CSH1, CD247, PRKD1, PIWIL1, FLNC, PFN4, ANXA4, APOA1, GABARAP, ITGB6, JAK3, EXOC3, TLR8, FCGR2A, MME, PENK, IFNB1, CSNK2B, DVL1, CCR5,
TRAF1, EDA, FBLL1, DERL1, DAG1, CES1, CSF1R, HLA-DRB1, OSBP, H6PD, PSMC6, ATG3, SIL1, BCL10, EDNRA, MYOM2, MITF, RPL22, SLC2A2, CD3G, F2RL1, VAMP8, RASA1, ALDH1B1, PROS1,
SLC17A5, LARS1, PDYN, CHIT1, CST4, CTLA4, EPX, DES, KDR, CD163, CDK5, CTNS, HADHA, SUCLG2, FSCN1, LDHAL6A, EIF5A, CD1D, PRDX1, GPR162, SAG, TRADD, KLHL27, DPAGT1, NHERF1,
TNFRSF10B, LPA, ACACB, CTSE, CGB3, ANXA6, UGCG, SEC13, ATP7B, CGB8, BRCA1, CGB5, CGB7, GHRL, HNRNPA1, EHHADH, MMUT, MEFV, CD9, CYCS, PDHX, BCAP31, DSP, NFATC1, MOGS,
FOXP2, EIF5B, SRGN, ERAP1, LEPR, MTR, TBK1, CARS1, LGMN, EGR1, PKD2, UBE2S, CKMT2, DNAH5, CSN2, FOXO3, CAMP, PGD, SH3GL2, TNFSF13B, STIM2, SEBOX, RAB2A, DNAH14, DNAH12,
NAGA, CPA6, RAB3D, VPS35, TRPC6, RPL7, S100A8, MIF, ERP29, TYK2, PTPN6, SLC26A4, P2RX7, WFS1, ENTPD5, PSEN2, LATS1, ASPH, NDC1, ADCYAP1, CABIN1, HSPA1A, IMPDH1, MAN2B1, GRIA1,
TMBIM6, TGFBR2, CKB, DPP7, PDHA1, GALNS, TRAF5, AKT2, CD81, STX5, AGTR1, TFEB, G3BP1, FCGR1A, FMN1, CLIP1, PROM1, MAPK9, WNT1, PAFAH1B1, PDE4A, IARS1, PIGR, AZU1, FBXO32,
KRT18, NOX1, UNC13B, CHMP4A, SIRT4, APBB1, KARS1, VDAC2, AARS1, NES, HFE, LCT, PLIN5, GM2A, CNTLN, RPTOR, SIRT5, FLT3, CORT, CEL, ALAS2, CYLD, NPPB, ITGB1, B4GALT6,
SFTPB, SFTPC, NME1-NME2, BANF1, B3GAT2, PPIB, UBTF, CASD1, H2AX, TPMT, H3-3B, H3-3A, ABCG2, LCN2, SGK1, RABEP1, PTCH1, SORT1, GLO1, CR1, BGLAP, ATP5IF1, STX2, LALBA, KITLG,
IRF7, CLPB, FH, OXSM, SNX1, EXOC7, H3-7, SLN, MTM1, OPRM1, SLC25A20, MX1, HLA-E, PLK1, CADM1, HNRNPK, RPH3A, CD69, THBD, RPL10A, SEL1L, SLC17A6, LEF1, CXCR4, GNAQ,
TAFAZZIN, MCM8, PRDX2, MSRA, SYN3, BPGM, WIPI1, BDH1, PIK3CA, RPL3, SMAD3, STAT2, SYCN, CDH5, BBC3, RNASEL, SMPD2, BBOX1, ABL1, CHMP2A, UGP2, SELL, FLOT1, GAL, HLA-G,
LRP6, IVL, SLC6A7, STAT5B, DGAT1, SERPINE1, EXOC2, PLD2, RELB, IDH3B, CCL3, CYP20A1, FKBP2, RHOB, SERPINE2, RAN, TCIRG1, TGM2, WAS, VAV1, ADSL, FOLH1, EDNRB, DDX6, ASS1,
BSN, AKR1C1, MVP, CD3D, HAS1, UPF1, SP6, PEX1, RPL4, SCG5, DNAJC6, PAOX, STAU1, USH2A, NUMB, ACAA2, PRDX4, SDHC, DCTN2, ST8SIA2, GJB6, CIB1, MMP14, CAPN3, CD83,
SEC24B, HM13, DDX47, CKMT1A, STAT6, AGER, LMNA, SKAP2, SERPINC1, ACACA, TERT, VAMP1, SKP1, TGM1, PEX2, TIMP1, IFI30, GH1, SRP9P1, SRP9, DRD2, SDHD, DNASE2, SRF, SYT7,
BST2, CDK6, GSTT1, TPO, DLST, HMGA1, SEPTIN7, MYL2, UBE2K, ADRB1, DYSF, UVRAG, PDIA3, SLC25A3, CLCN3, MYOT, HSD11B1, CYP2D6, SYT2, SIRPA, CERT1, MLPH, PEX6, KCNA5, SPARC,
DDX21, RTN4, CHMP4B, STAT5A, PNLIP, UGT1A6, MLYCD, CLDN1, PARK7, PHYH, NMT1, ISCU, AKAP1, GCLC, CCND3, MMP1, RPLP0, PEX19, SPTAN1, PCNT, CLDN7, GAB2, SPAG9, EIF2AK1, HMBS,
PPP1R12A, COX5A, PPP1CA, NF1, MYEF2, CD209, PPP2CA, CXCL10, SLK, HDAC4, TIMM44, GSTT4, MNX1, IGKV1-17, GPT, PAK1, NKX2-1, AGT, PGM1, MGP, ZP2, SURF1, TRPC4, ADM, KCNQ1,
ASAH1, AVPR2, PIP, KRT5, LYST, SERPINH1, HTRA1, NXF1, SHH, MTERF1, EXOC6, INSIG1, PHB2, HDC, RXRA, ABCA3, SLC32A1, KRT19, RPS27A, CYP2D7, EWSR1, DHRS9, ADH5, S100B, GATA4,
HPS1, PGAM1, GRM1, C1QBP, MMD, SOCS3, CAV2, CALD1, HSPE1, MGST1, ABCC1, ABCD3, RPS15, L1CAM, GET3, PEPD, CSF1, UBB, RUNX2, TACR1, RPS8, APEH, SPAM1, ANK2, RPL10AP3,
CLU, PCSK9, XRCC6, MKNK1, MANBA, ANLN, OPTN, ARG2, ESAM, RNASE3, PGAM2, MYB, COX6CP4, ASGR2, RIPK4, ACSL1, CD59, PTPRN, RPN1, PKD1P6, EPM2A, NACA, UTRN, SAMM50, GDNF,
NPEPPS, ASGR1, MVK, MMP7, DYRK1A, CLN6, PYCR1, NANOG, HCK, RHOD, AQP1, MFF, SI, TXNIP, GRK2, ETFA, SRPRA, COQ9, GCDH, CD55, ABCC3, OBSCN, DCP2, PEX3, CD47,
ECE1, EDEM1, ATP2B2, SDHA, RPS17, RARS1, CYP11A1, GRIN2B, ARHGAP1, DAB2, SDC2, ABCD2, CLTC, GRN, FLG, SYN2, GK, AKAP13, UGGT1, SCAP, KCNJ3, SNAPIN, DROSHA, MSTN, HMGA2,
GGA1, ERO1A, ACOX3, C3, PDGFRB, FGFR3, AKR1C4, IKBKG, MAG, KIF5B, YWHAB, SLC11A1, CNOT2, TRIM21, GLG1, FXYD1, DPYD, RNPEP, PLD1, DUOX1, COPS5, SOS1, PNMT, KHDRBS1, CDX2,
F5, AGO1, SDC1, FIG4, H2AC20, BCAT2, H2AC18, H2AC19, CYP11B2, ATP6V0A2, PAH, CPT2, ASNS, CRYGD, ATXN3, GIPC1, CUBN, BAD, FPR1, ADCY10, STX3, NTSR1, DUOX2, LDHAL6B, ATN1,
NBR1, OS9, LIPA, CFD, LBR, FRY, SLC27A1, SYNJ1, NT5C2, ORAI3, SNCA, NUTF2, PDC, CLN5, CXCL9, CSRP3, MARK2, SPHK1, AACS, VASP, AP2B1, TGFBR1, LRPAP1, CEACAM8, SMUG1,
HNRNPA2B1, DENR, HSP90AB1, TFE3, HPSE, RRM2B, BCAT1, CRK, ENPEP, RPS10, PPP1R14A, SOD1, RDH11, DHDH, CD24, EHD1, FDFT1, ATXN2, SLC25A4, CD74, IDH3A, TREH, BMP2, BCKDHA, S100A1,
TXNDC9, ATP13A2, APRT, IDH3G, RAP1A, TPT1, SPG7, TALDO1, SRP72, CSF2RA, UROD, ATG4B, DYNLL1, THOP1, CLN8, DUSP6, APPL1, RAF1, FAAH, BSG, EIF2AK2, RAB27B, TRIM37, RELN, SLC25A27,
RPS5, AXIN2, RHD, LPIN1, CIDEC, CPS1, ATP2B1, SEC63, SH2D1A, NPHS1, TES, KRT14, TDO2, ERP44, MUC6, MTHFD1L, UNC13A, FSHR, GZMM, GLUD1, RPS7, CELSR3, PPOX, RETN, STAB2,
MCF2, TP53INP1, PTGIR, TICAM2, HDAC1, HAX1, HBEGF, CD6, SERPINB8, FDPS, SLC25A16, DYNLT1, BSCL2, IL4R, RAG1, HAND2, MALT1, BIN1, NUMA1, EIF6, SMAD7, RPL10, RANBP1, LRP5, PRSS3,
HPGD, TRPV4, ANG, IL5, ACTN4, PIKFYVE, PPP4C, AHCY, CBR1, DAXX, IFNAR2, FAM20C, GLE1, UNG, FADS2, CBLIF, HPX, MPV17, DCP1A, MYBPC2, HMGCS2, UNC93B1, CD99, PGC, ATL1,
PIK3R4, EIF2B1, TMBIM4, GNRHR, CD276, RB1CC1, CHPF, LNPEP, UBE2G2, OCRL, MYO6, PCTP, GPT2, SIRT7, PPP1CC, PIN1, P4HTM, SP1, PRRC2A, SCO2, CLINT1, PDPN, CYP2A6, DNASE1, CSTA,
AQP4, RBSN, SPX, NPLOC4, RRBP1, RAB3B, ITGAL, VTI1B, TMPRSS15, RPL14, IFNAR1, RRM1, RBP2, S100G, AMT, NUP214, BLOC1S6, AMELX, H4C3, H4C2, H4C1, H4C6, H4C5, H4C4, H4C12,
H4C11, H4C9, H4C8, AQP5, H4C15, H4C14, RANBP2, MYOC, H4C13, H4C16, BTC, SV2B, ACOX2, ATOX1, CRABP2, ACP1, CFLAR, PTMS, ACAT2, SELPLG, RARA, GLRX2, DLAT, CREBBP, STS,
STOM, FCGR2B, MYH7, LY96, SIAH1, STC1, TENT2, RPS18, MYBPC1, FOXP3, PRKDC, ATG14, CDA, IRGM, IFIH1, NEU2, AGPS, BAG3, VHL, CD1B, ATP5F1E, STAM, ALDH3A1, HSD11B2, GRIN2A,
RPL12, AMELY, IL1RN, CHN2, TTPA, TSHB, RPS13, FBXL20, VLDLR, ADAM17, MFGE8, KLRC3, DDIT4, HSPBP1, RBFOX3, CYP1B1, PDGFRA, OXCT1, AQP3, LIFR, WWOX, NUP153, KCNJ8, THBS1, CXCR2,
NLRX1, SDC4, PEX16, CD2, ANTXR1, UBC, PTPN13, SAMHD1, PKN1, GNLY, MIB1, ZP4, SKP2, FKBP10, EPCAM, TFB2M, RPS18P12, PIGA, NOS1, VEGFC, MRS2, STX7, BCS1L, WASHC1, CTSZ,
WNT5A, ERAP2, GAPDHS, CD1C, NECTIN1, ICAM3, ACADS, COX17, ALDOA, TLR5, CHEK1, ELP1, SRP14, VDAC3, A1BG, TYROBP, S100A10, CDC25B, SCGB1A1, KLRK1, TRIM5, RAB40AL, KCNC1, PDHB, PLP1,
RPL29, RRM2, HMGCS1, SORL1, PRKD3, CCL5, MKI67, BID, MSH2, VARS1, ENO3, CXCL1, COA8, YWHAE, SNCAIP, SEPSECS, LRBA, CEACAM6, GRK1, GGA3, PNMA2, LSM1, DMPK, MRM2, CYP27B1,
LGALS7, LHCGR, SLC6A4, NR1H4, SULT1B1, PPP3CA, PTGER4, SLC1A2, EVPL, MAP2K1, SIRT6, LONP1, GRIP1, AKR1C3, USE1, MRPS7, PROS2P, KIR2DL3, RPIA, TCN2, MUC4, WASH7P, GGPS1, VPS4B, PCYT1A,
AMY2A, ADAM10, DHX9, PROK2, SLC17A8, GNPTAB, MC1R, RIMS1, SH3BP5, ITGA4, GABARAPL1, IQGAP1, PDCD4, AK2, WASH6P, SLC6A1, GOLGA3, SNHG12, FST, CYP11B1, ARHGEF1, NDUFS4, VPS28, DAZL, PDSS1,
POLDIP3, BAG6, DGAT2, SEPTIN9, TPP2, SUOX, FGR, CEBPB, PABPN1, ITPA, ANK3, HIP1, SFN, HNRNPD, CCR2, ABCC2, KCNAB2, ACTN2, SARS1, FMR1, CENPV, STX16, HSPB8, PDE5A, NDRG1,
CALCOCO2, TAMALIN, SIK1, KIR2DL1, BMP4, MMP3, CASP10, GC, MAP2K4, RPE65, MPST, TLR1, CD58, NAIP, PPP3CB, SH2D3C, GLI1, TPCN2, NEU1, ITPR2, LORICRIN, AMPD1, TNC, ERLEC1, PYY,
SYTL4, PTK2B, KLK11, TSHR, GPD2, PTAFR, SLC9A6, CNTN5, EPHB2, SOX2, CTH, STIP1, RPS26, NAAA, SEC62, GDI2, PCSK2, GADD45A, GPC3, TPH1, GNAS, RO60, SULT1A2, HCCS, ALDOB,
MLXIPL, RALB, PLS1, FABP6, AREG, DNMT3B, METAP1, PCSK6, SCN8A, SSBP1, PIK3CB, CCND2, ST6GAL1, RPL19, KCNA1, CBR3, IL18, NACA3P, PCBP2, MPIG6B, MAP2K3, CYB5R3, VKORC1, MCAT, ATP6V0C,
SUMF2, SNX9, NDUFS7, STXBP3, SOD3, NPTN, CYP7A1, CD48, CYP2C9, FKBP5, SNRNP200, ACADVL, AOC3, NADK, TAGLN, KCNA4, VPS11, ABCB6, NT5C1A, SYT4, NEU3, TSPAN16, MIXL1, CHKB, FADS1,
MPZ, SLC25A19, RAE1, IFNA2, SYT3, SLC24A1, CLCN5, MPG, UBA52, LTBR, ACTG2, NPPC, DLG1, DNAJB9, PAX2, CAPN10, MRAP, GLRX5, SPTBN1, KIT, ALDOC, ERF, SOAT1, RPSA, ADRA1D,
SLC30A1, RPL36, NAMPT, CYP26A1, SLC9A1, CHMP6, ECI1, HSPA1B, CCN2, SMN2, KCNN4, OGA, PISD, ALOX12, SLC9A3, PDPK1, RAB32, GALK1, F7, ADH1A, DAP, SCNN1G, DSPP, ERC1, GIP,
CYBB, WARS1, UMOD, HGF, GPX3, TJP2, ASRGL1, LIG3, METAP2, UBE2D2, RPL35A, HTR3A, CNP, MCFD2, FCER1G, MT2A, YY1, PRMT1, MYO5B, TNNT1, FHIT, XRN1, DNMT1, TRPM7, ZNF135,
MAP4K5, PDIA6, IMPDH2, SCN4A, MMP8, DNAJA1, SRY, PCYT1B, BNIP3L, POLRMT, RAB38, ATP6V0A4, EIF3F, HPD, KLHL2, SRP68, KLK1, COG8, NR0B1, SCN3A, SBDS, HAND1, PPID, XPO5, FGF7,
IRAK1, FLAD1, NDUFA13, SCO1, MAPKAPK2, RPS24, EDN3, GCKR, ILF3, PMP2, ETFDH, FIS1, ARPP21, CPOX, TRAF2, ELAVL2, DVL2, MTHFR, MAT1A, TIMP2, JPH2, NCSTN, RCAN1, BCL6, MX2,
NTF3, VPS29, GYPA, CELF1, KL, PDCL, MYCN, UNC13D, ITK, UGDH, ATP6AP2, SLC16A3, INSIG2, ABCB7, GPHN, SLC27A2, CUL1, EMD, IGFBP3, BCKDK, NCS1, S100A4, YES1, PDP1, SLC37A4,
ABHD14A, MEF2C, PPP1CB, GP9, EPN1, PEBP1, PRSS1, KCNJ1, RICTOR, CD82, FPGS, TMEM11, TSFM, FZD1, CASK, FLNB, GAP43, VAMP4, KCNA2, AQP8, CLCA1, PER1, CAMKK2, RAPSN, RAB43,
FKBP7, MYO1G, DTYMK, HARS1, FPR2, PPP2CB, RPS9, GANC, IFI16, YARS1, GNMT, FRS2, EXOC5, BFSP2, AIF1, TICAM1, ATR, GDA, TPCN1, ADAM12, HAVCR1, FGD1, LETM1, SMO, STK4,
SEC23B, DLK1, GCNT2, CREB3L3, CHMP2B, RCC1, PLA2G15, RBMS1, CEBPD, AIRE, FOSL1, RIPK2, RAB6A, DDC, ADIPOR2, KIF1A, TGFB2, USP8, TFB1M, SRSF1, TIMM17A, NIT1, ACADSB, IMPA1, NAGPA,
ARHGAP21, CYP19A1, CDC25A, PARD6A, ISG20, SLC5A5, PPP5C, IRF6, ETS1, PICALM, TFF2, ACTA2, CHMP3, EIF2B2, TOP3A, NHLRC1, CTNNA2, BLVRB, ALS2, WEE1, FGF21, CEBPE, KLRD1, OSGEP, AMPD2,
CD2AP, FCF1, IFNG, TRPC5, LCP2, INPP5A, S100A6, RPS6KA5, MAN1A1, LMAN2, GUK1, GPER1, KCNJ5, SEPTIN4, ATP6AP1, PRKAR2B, EPGN, TCF3, MICU1, FERMT3, PML, HRK, SNAP25, RAB4A, ZYX,
CSF3, APOBEC3G, LRPPRC, AGL, SLC30A3, PLIN4, NOTCH4, FOXO4, DHRS4, TFF3, IRF1, CLEC3B, IDO1, PMP22, ACADL, ASPN, RHOQ, CCL4, PPFIA1, RPL9, S100A11, CNTF, ACT, DRAM1, ESX1,
GJB3, SSB, FSCN2, PPEF1, HADHB, RUNX3, TFF1, VMP1, B4GALNT1, ALDH1L1, YAP1, KPNA2, NR1I3, POTEF, SUCLA2, ID2, NRG1, DHRS2, PEX5, KCNAB1, SRSF2, CISD1, PEX12, PPP6C, DIO1,
KLF10, PLCZ1, GPX2, GORASP2, ADH1B, CCR7, CALU, CLIC1, SEPTIN6, EDC3, P2RX2, VPS25, KLRC1, TIMM22, TNFRSF10A, EBAG9, NF2, NEXN, PCDH11X, TIMM9, PIDD1, PTGIS, ABAT, ADCY6, TOM1,
PANK1, RHOT1, ACADM, PIK3CG, ATP5PF, SET, TRPV6, PEX13, TIRAP, SEPTIN2, AHRR, CNDP2, CUL3, CD27, PNPLA6, NPSR1, MYH9, ACRV1, ASL, BDKRB2, ZP1, TRIM25, ISG15, KLK15, CYP2J2,
ANO1, STMN1, NFKBIE, LAMP3, SCG3, CD84, GLP1R, MRPL13, UBE2G1, RAB10, ID1, OLR1, HDAC5, CCT4, MAP1B, ABCA12, KLK4, SAT1, SLC8B1, PPP3CC, MUSK, UGT2B7, ABCG1, KAT2B, NFE2,
PFKFB3, GGH, MOG, SMR3B, CD177, OXTR, GDF15, TIMM10, BAK1, MECOM, ORAI2, IREB2, GOT1L1, RPL21, IPO7, PGM2, NFATC3, CDC37, POTEI, SGTA, PLA2G2D, CPEB4, COMP, SH2D3A, TNFSF11,
MAF, GCNT1, FLOT2, IFT122, RAB18, GOSR2, NDUFS3, ATP2B4, TRIB3, USP9X, PELP1, TBP, POLG2, APOH, TOB1, ATG13, TOLLIP, PRP4K, SLC16A4, SNCB, IL6R, PER2, ATP13A1, CPLX2, COL18A1,
SHB, PANX1, COLQ, ABHD5, NT5C, DSG1, CXCR1, PMM2, COQ2, ZFYVE1, MAP3K11, AGR2, FUT2, APOC3, INHA, MCAM, GPD1, AK6, RGS4, CPD, NCR3, CHL1, TLR6, ACE2, SLC25A6,
NLE1, EIF3C, ENTPD4, TPR, PCDH11Y, NPTXR, CLPS, PPFIA3, CAPNS1, TARS1, PCSK1, FTCD, ZNF185, RTN1, PTK2, SNX2, BIK, ADIPOR1, FABP5, TMSB4X, GRM5, WNK1, ALPI, CYFIP2, DNAJC10,
MMP13, TLK1, H2BC5, SOX9, RABAC1, LSR, MYL12A, ATP5MC2, RPL26, PIK3R2, MLN, CPA3, FGF19, H2BC7, H2BC4, SLC30A8, SLC4A4, CERK, EARS2, BOC, SLC4A3, SQLE, EIF3CL, TXNRD2, CLOCK,
PICK1, IL4I1, CFB, RNASET2, FSCN3, CLCA2, TBXA2R, RPL6, JUND, NR1I2, GJC1, ADAR, ABO, CPEB3, PEMT, ARAF, MIP, GDF9, NQO2, PEX10, H2BC26, H2BC18, H2BC9, ABCE1, EIF3H,
STX8, GNPTG, NIN, KLK6, FEN1, CLCA4, ADORA2A, AMPD3, XPNPEP1, SIGLEC14, SLURP1, ADAMTS13, ARSD, CPLX1, PPP3R1, ANTXR2, TNFRSF11B, NHERF2, TRPV5, H2BC1, OTOF, FHL2, GAK, PPAT, MICA,
GJA4, GCH1, FGFR4, F11R, RAB35, HIP1R, FKBP9, IL11, KCNH2, TREX1, QARS, MSRB2, EFNB1, RPS20, SLC29A1, CLPX, HDLBP, RRN3, RPL27, OCA2, DDX4, HSD17B10, ATP5MC3, HSPH1, LAT,
BHMT, KLF4, HSF4, SIGLEC10, PRKAR1A, GPNMB, AURKB, GPAM, EIF4G2, SLC30A4, USO1, MYO7A, ECI2, HSPB1, JAG1, CTSV, RNASE2, SKIC2, ZBP1, UBE2N, SRL, SV2C, PMVK, SNX27, CCL13,
VPS36, ADH4, AMD1, KMT2A, LTA4H, KLRA1P, PRMT5, RAB34, RPL15, SLC1A3, AANAT, SPAST, PAM16, IFITM3, APLP2, PYCARD, RTN3, SLC5A7, RAB11B, VPS16, CXADR, CFAP410, GSTM3, MLH1, ATP5F1B,
MN1, GZMK, SOCS2, ACAN, FARSB, MANF, CRYAA, GRIA2, VPS45, GBA2, ETF1, VTA1, RPN2, PTGDR, DMGDH, CKAP4, CRHR1, DDOST, COX11, BAAT, ELAVL3, COPE, COX5B, DMRTA1, CLIC4,
TIMM8A, SARDH, DSG3, E2F4, PTPRF, PIK3CD, SEMA3A, DPM1, IL7, SLC35A1, FKBP6, DUT, G6PC3, CISH, EPB41L1, EIF3A, RPL7A, HRC, FAU, F10, RALGDS, GCNT4, HDAC3, CST7, PTPN2,
ACKR5, DOLK, FKBP3, GPANK1, FOXA2, TP63, SLBP, ACOT7, EEF2K, MLX, PANK2, PHGDH, TRPM8, LRP8, STON2, AXL, HAGH, MTPAP, EEF1B2, CYP21A2, SLC7A11, RPL8, MMP10, ASPA, KTN1,
CCNB2, PON1, SLC10A2, RPL27A, AFDN, BET1, PDIA4, CLNS1A, ANGPT2, RAB3C, HSD17B2, CTPS1, AMY1C, AMY1A, AMY1B, CLCN7, SCFD1, THRA, NONO, UTS2, TRAF4, PDCD5, ACOT1, INPP5B, MTDH,
DKK1, KCNJ12, FLCN, A4GALT, IL24, RHBDL1, INA, ICMT, FBXO17, MPI, CALCR, CHRM3, DTNBP1, RAB21, TRIM63, NME1, CNBP, HYAL2, CD8B, KRT83, STX18, GOLGA4, IL7R, RAG2, PAX8,
FUCA1, PARL, CPAP, SSTR1, CREB3L4, TMOD4, SRA1, GCSH, SELENOF, SDS, CCR3, ABCB11, STAT4, UBD, PSMA2, LSM14A, DNAJC19, FUT3, ENAM, SNCG, ST13, GRIA4, MTHFD1, HPS4, AGPAT2,
GOPC, TGFB3, MARK3, SHC1, ADAM2, UBQLN1, DDO, PMS2P1, HNMT, COL1A2, RPS6KB2, ARF5, TFG, KPNA1, KIR3DL2, STAM2, ANKRD1, AHSG, RRAS, PLA2G5, COPB2, AKR1C2, ADRB3, PIPOX, NTHL1,
HPS3, TNFRSF11A, PDE4D, SNX17, MEF2A, IL13, JMJD6, ESRRA, NOXO1, AP3B1, PLCD1, NTF4, SRRM1, POLR2A, NBPF10, ATP5MC1, VGF, NOTCH3, GLTP, RPS3A, COPA, FKBP8, TNPO1, TBCE, CTF1,
NPR3, SSTR5, QKI, ADD1, IVD, AMBRA1, ANGPT1, SYNE1, OSM, ADORA1, PLOD1, TIMM50, SUCLG1, NAT2, PITPNB, CEP152, SHC2, GP6, NLRP1, PDE3A, MTMR2, FXR2, UBE3A, DPP9, SERPINA5

Set: cytoplasm
All of the contents of a cell excluding the plasma membrane and nucleus, but including other subcellular structures. (Gene Ontology, GO_0005737)
